Phenotype: Vagal paraganglioma
Species: Homo sapiens
Database: Human Phenotype Ontology gene annotations
Description: A tumor that develops in the retrostyloid compartment of the parapharyngeal space, arising from an island of paraganglion tissue derived from the neural crest that is located on the vagus nerve.
Identifier: HP:0002886
Synonyms: Glomus vagale tumor; Glomus vagale tumour; Vagal nerve tumors; Vagal nerve tumours
Parent terms: is a Paraganglioma of head and neck

Genes with this phenotype in their diseases (2):
- SDHAF2 (succinate dehydrogenase complex assembly factor 2): pheochromocytoma/paraganglioma syndrome 2 (OMIM:601650)
- SDHD (succinate dehydrogenase complex subunit D): pheochromocytoma/paraganglioma syndrome 1 (OMIM:168000)
